RAB2A
Homo sapiens, miEAA, NPInter precursor

microRNAs (5):
hsa-mir-107 hsa-mir-6838 hsa-mir-30c-1 hsa-mir-320a hsa-mir-24-1
